Compound: PAPAVERINE HYDROCHLORIDE
Species: Homo sapiens
Database: DSigDB
Evidence: text mining of abstracts

Genes named with it (3):
- DDR2 (discoidin domain receptor tyrosine kinase 2): PMID 20868388, 22348304, 20447563, 24286550, 22170850, 23568970
- PDE10A (phosphodiesterase 10A): PMID 21705115, 21816164, 21816164, 20447563, 20407482, 21211516
- ALDH7A1 (aldehyde dehydrogenase 7 family member A1): PMID 24286550, 23007892, 23973317, 23576401, 22901823
